Organism: Rattus norvegicus
Source: Rat Genome Database disease ontology annotations
Evidence codes: ISO sequence orthology

Genes annotated directly (2):
- Dpagt1 (dolichyl-phosphate N-acetylglucosaminephosphotransferase 1): ISO from OMIM; ISO from ClinVar PMID:12872255
- Gfpt1 (glutamine fructose-6-phosphate transaminase 1): ISO from ClinVar PMID:21310273

Disease: congenital myasthenic syndrome 13
A congenital myasthenic syndrome characterized by autosomal recessive inheritance of proximal muscle weakness, decremental response to repeated nerve stimulation in EMG studies, and favorable response to acetylcholinesterase inhibitors that has material basis in compound heterozygous mutation in the DPAGT1 gene on chromosome 11q23.
Identifier: DOID:0110676
Synonyms: CMS13; CMSTA2; congenital myasthenic syndrome 13 with tubular aggregates; congenital myasthenic syndrome with tubular aggregates 2
Parent terms: is a autosomal recessive disease; is a congenital myasthenic syndrome
